microRNA set: RPRD1A
Species: Homo sapiens
Database: miEAA, miRTarBase mature

microRNAs (9):
- hsa-miR-140-3p
- hsa-miR-1911-5p
- hsa-miR-20a-5p
- hsa-miR-155-5p
- hsa-miR-6869-5p
- hsa-miR-181b-5p
- hsa-miR-10a-5p
- hsa-miR-30a-5p
- hsa-miR-4804-3p
